ZFP1 (ZFP1 zinc finger protein)
Homo sapiens, TransmiR v3, ChIP-seq

Level 1: binding at a predicted promoter (8):
- hsa-mir-153-1
- hsa-mir-7-3
- hsa-mir-6859-2
- hsa-mir-4793
- hsa-mir-612
- hsa-mir-4481
- hsa-mir-12136
- hsa-mir-6846

Level 2: binding at a promoter supported by high-throughput data (1):
- hsa-mir-4485
